Organism: Homo sapiens
Source: Enrichr library Rummagene kinases
Set type: gene sets mined from supplementary tables of open-access papers
Resource: https://rummagene.com/

Genes (41):
DAZAP1 ELAVL2 FMR1 FXR2 G3BP1 G3BP2 HNRNPA1 HNRNPA1L2 HNRNPA1L3 HNRNPA2B1 HNRNPDL HNRNPF HNRNPH1 HNRNPH2 HNRNPH3 IGF2BP2 KHSRP LIN28A MSI1 PPIE PUM1 RBM3 RBM46 RBM5 RBMX
SFPQ SNRPA SRSF1 SRSF10 SRSF2 SRSF3 SRSF4 SRSF5 SRSF6 SRSF7 SRSF9 TIAL1 TRA2A TRA2B ZFP36 ZRANB2

Set: PMC8032209-cir-143-1502-s005.xlsx-46 TTN BSJ Sequences-Id TTN
Study: PMC8032209
